hemi-methylated DNA-binding
Xenopus laevis, Gene Ontology annotations

Binding to double-stranded hemi-methylated DNA at replication foci (one strand methylated, while the other strand is unmethylated). Methylation of cytosine or adenine in DNA is an important mechanism for establishing stable heritable epigenetic marks.

Identifier: GO:0044729
Synonyms: double-stranded hemi-methylated DNA binding
Parent terms: is a double-stranded DNA binding
Aspect: molecular function
Evidence codes: ISS sequence or structural similarity

Genes annotated directly: enables, ISS (5):
- egr1.L (early growth response 1 L homeolog)
- egr1.S (early growth response 1 S homeolog)
- uhrf1.S (ubiquitin-like with PHD and ring finger domains 1 S homeolog)
- wt1.L (WT1 transcription factor L homeolog)
- wt1.S (WT1 transcription factor S homeolog)
